PMC3169577__F1
Homo sapiens, Harmonizome dataset PFOCR Pathway Figure Associations 2023

Evolution of the TGFB Signaling Pathway and Its Potential Role in the Ctenophore, Mnemiopsis leidyi (Pathway Figure Optical Character Recognition, )

Study: PMC3169577
Link: https://pfocr.wikipathways.org/figures/PMC3169577__F1.html
Set type: pathway

Genes (7):
- SMAD1 (SMAD family member 1)
- SMAD2 (SMAD family member 2)
- SMAD3 (SMAD family member 3)
- SMAD4 (SMAD family member 4)
- SMAD5 (SMAD family member 5)
- SMAD6 (SMAD family member 6)
- SMAD7 (SMAD family member 7)
